Natural killer T(NKT) cell, Lung, Lung Cancer
Mus musculus, CellMarker 2.0

Papers: Picturing of the Lung Tumor Cellular Composition by Multispectral Flow Cytometry. Frontiers in immunology 2022 (PMID 35145525)
Tissue: Lung
Condition: Lung Cancer

Marker genes (4):
- Cd3e (CD3 antigen, epsilon polypeptide): reported as CD3; experiment (PMID 35145525)
- Klrb1c (killer cell lectin-like receptor subfamily B member 1C): reported as NK1.1; experiment (PMID 35145525)
- Ptprc (protein tyrosine phosphatase receptor type C): experiment (PMID 35145525)
- Thy1 (thymus cell antigen 1, theta): reported as CD90; experiment (PMID 35145525)
